Organism: Saccharomyces cerevisiae S288C
Source: Gene Ontology annotations
Aspect: biological process
Evidence codes: IEA electronic annotation

Genes annotated directly: involved in, IEA (4):
DUR3, SAM3, TPO1, TPO4

GO term: spermidine transmembrane transport
The process in which spermidine is transported across a membrane.
Identifier: GO:1903711
Parent terms: is a spermidine transport; is a polyamine transmembrane transport
